Organism: Homo sapiens
Source: Harmonizome dataset GWAS Catalog SNP-Phenotype Associations
Set type: phenotype
Association: gene-phenotype associations by manual GWAS curation
Measurement: genetic association by data aggregation from genome-wide association and other genetic association studies

Genes (27):
- IL6R (interleukin 6 receptor)
- ABO (ABO, alpha 1-3-N-acetylgalactosaminyltransferase and alpha 1-3-galactosyltransferase)
- BCO2 (beta-carotene oxygenase 2)
- PDZRN4 (PDZ domain containing ring finger 4)
- LPA (lipoprotein(a))
- PAFAH1B2 (platelet activating factor acetylhydrolase 1b catalytic subunit 2)
- OSBPL1A (oxysterol binding protein like 1A)
- LINC00624 (long independently transcribed non-coding RNA 624)
- GGT1 (gamma-glutamyltransferase 1)
- POLR2A (RNA polymerase II subunit A)
- KHDRBS2 (KH RNA binding domain containing, signal transduction associated 2)
- ANGPTL6 (angiopoietin like 6)
- CYBC1 (cytochrome b-245 chaperone 1)
- CTNNA2 (catenin alpha 2)
- STARD9 (StAR related lipid transfer domain containing 9)
- EPS8 (EGFR pathway substrate 8, signaling adaptor)
- FLJ39080
- KCNQ1 (potassium voltage-gated channel subfamily Q member 1)
- SASH1 (SAM and SH3 domain containing 1)
- DOCK2 (dedicator of cytokinesis 2)
- DUT (deoxyuridine triphosphatase)
- SACS (sacsin molecular chaperone)
- WDPCP (WD repeat containing planar cell polarity effector)
- CYRIB (CYFIP related Rac1 interactor B)
- CACNB2 (calcium voltage-gated channel auxiliary subunit beta 2)
- IL38 (interleukin 38)
- DLG2 (discs large MAGUK scaffold protein 2)

Gene set: Protein quantitative trait loci
disease cluster belonging to disease group other (Genetic Association Database)
Link: https://www.ebi.ac.uk/gwas/search?query=Protein quantitative trait loci
